Compound: WAY-300691
Species: Homo sapiens
Database: Probes & Drugs

Targets (9):
- GLA (galactosidase alpha): biochemical pActivity 4.3
- ALDH1A1 (aldehyde dehydrogenase 1 family member A1): biochemical pActivity 4.55
- CASP7 (caspase 7): biochemical pActivity 4.6
- CASP1 (caspase 1): biochemical pActivity 4.7
- IMPA1 (inositol monophosphatase 1): biochemical pActivity 5.1
- HSD17B10 (hydroxysteroid 17-beta dehydrogenase 10): biochemical pActivity 4.55
- KDM4E (lysine demethylase 4E): biochemical pActivity 4.45
- HPGD (15-hydroxyprostaglandin dehydrogenase): biochemical pActivity 4.55
- GAA (alpha glucosidase): biochemical pActivity 4.65
